Gene set: Primary physiologic amenorrhea
Species: Homo sapiens
Database: Enrichr library DisGeNET
Set type: genes associated with a disease
Resource: https://www.disgenet.org

Genes (84):
- PEG10 (paternally expressed 10)
- SEMA3E (semaphorin 3E)
- CHD7 (chromodomain helicase DNA binding protein 7)
- FSHB (follicle stimulating hormone subunit beta)
- RET (ret proto-oncogene)
- PAX2 (paired box 2)
- KISS1 (KiSS-1 metastasis suppressor)
- FEZF1 (FEZ family zinc finger 1)
- SYCE1 (synaptonemal complex central element protein 1)
- DUSP6 (dual specificity phosphatase 6)
- SMCHD1 (structural maintenance of chromosomes flexible hinge domain containing 1)
- IL17RD (interleukin 17 receptor D)
- GDF9 (growth differentiation factor 9)
- WDR11 (WD repeat domain 11)
- CYP17A1 (cytochrome P450 family 17 subfamily A member 1)
- SRY (sex determining region Y)
- BRD2 (bromodomain containing 2)
- SRA1 (steroid receptor RNA activator 1)
- SPIDR (scaffold protein involved in DNA repair)
- POLR3B (RNA polymerase III subunit B)
- CCDC141 (coiled-coil domain containing 141)
- SRD5A2 (steroid 5 alpha-reductase 2)
- FLRT3 (fibronectin leucine rich transmembrane protein 3)
- NSMF (NMDA receptor synaptonuclear signaling and neuronal migration factor)
- SOX9 (SRY-box transcription factor 9)
- MCM8 (minichromosome maintenance 8 homologous recombination repair factor)
- ESR1 (estrogen receptor 1)
- SPRY4 (sprouty RTK signaling antagonist 4)
- DHH (desert hedgehog signaling molecule)
- MAP3K1 (mitogen-activated protein kinase kinase kinase 1)
- PPARG (peroxisome proliferator activated receptor gamma)
- FGF8 (fibroblast growth factor 8)
- ANOS1 (anosmin 1)
- NUP107 (nucleoporin 107)
- CLPP (caseinolytic mitochondrial matrix peptidase proteolytic subunit)
- AXL (AXL receptor tyrosine kinase)
- GNRH1 (gonadotropin releasing hormone 1)
- PEX1 (peroxisomal biogenesis factor 1)
- PEX6 (peroxisomal biogenesis factor 6)
- NR5A1 (nuclear receptor subfamily 5 group A member 1)
- STAG3 (STAG3 cohesin complex component)
- FOXL2 (forkhead box L2)
- WT1 (WT1 transcription factor)
- HSD17B4 (hydroxysteroid 17-beta dehydrogenase 4)
- NIN (ninein)
- ZFPM2 (zinc finger protein, FOG family member 2)
- HS6ST1 (heparan sulfate 6-O-sulfotransferase 1)
- WWOX (WW domain containing oxidoreductase)
- BMP15 (bone morphogenetic protein 15)
- CYP19A1 (cytochrome P450 family 19 subfamily A member 1)
- FGF17 (fibroblast growth factor 17)
- GATA4 (GATA binding protein 4)
- TWNK (twinkle mtDNA helicase)
- GNRHR (gonadotropin releasing hormone receptor)
- POF1B (POF1B actin binding protein)
- VAMP7 (vesicle associated membrane protein 7)
- CYB5A (cytochrome b5 type A)
- PSMC3IP (PSMC3 interacting protein)
- DAZL (deleted in azoospermia like)
- RTL3 (retrotransposon Gag like 3)
- AR (androgen receptor)
- LARS2 (leucyl-tRNA synthetase 2, mitochondrial)
- MCM9 (minichromosome maintenance 9 homologous recombination repair factor)
- CYP2B6 (cytochrome P450 family 2 subfamily B member 6)
- TAC3 (tachykinin precursor 3)
- TGFBR3 (transforming growth factor beta receptor 3)
- LEP (leptin)
- RTL4 (retrotransposon Gag like 4)
- PCSK1 (proprotein convertase subtilisin/kexin type 1)
- PROK2 (prokineticin 2)
- LEPR (leptin receptor)
- TACR3 (tachykinin receptor 3)
- PPP1R3A (protein phosphatase 1 regulatory subunit 3A)
- PROKR2 (prokineticin receptor 2)
- KISS1R (KISS1 receptor)
- FGFR1 (fibroblast growth factor receptor 1)
- ITGA8 (integrin subunit alpha 8)
- NR0B1 (nuclear receptor subfamily 0 group B member 1)
- BMPR1B (bone morphogenetic protein receptor type 1B)
- DMRT3 (doublesex and mab-3 related transcription factor 3)
- POLG (DNA polymerase gamma, catalytic subunit)
- FSHR (follicle stimulating hormone receptor)
- WNT4 (Wnt family member 4)
- FOXO3 (forkhead box O3)
